Organism: Caenorhabditis elegans
Source: Gene Ontology annotations
Aspect: cellular component
Evidence codes: IBA biological aspect of ancestor; ISS sequence or structural similarity

Genes annotated directly (2):
- rrp-8 (Ribosomal RNA-processing protein 8): located in, ISS
- sir-2.1 (NAD-dependent protein deacetylase sir-2.1): is active in, IBA

GO term: rDNA heterochromatin
A region of heterochromatin located at the rDNA repeats in a chromosome.
Identifier: GO:0033553
Synonyms: ribosomal DNA heterochromatin
Parent terms: is a heterochromatin
